# Suv39h2

Organism: Mus musculus
Source: miEAA, miRTarBase mature

microRNAs (3):
mmu-miR-10a-5p mmu-miR-10b-5p mmu-miR-466l-3p
